Organism: Gallus gallus
Source: Gene Ontology annotations
Aspect: biological process
Evidence codes: IEA electronic annotation

Genes annotated directly (3):
- B3GALT1 (beta-1,3-galactosyltransferase 1): involved in, IEA
- B3GALT2 (beta-1,3-galactosyltransferase 2): involved in, IEA
- B4GALT3 (beta-1,4-galactosyltransferase 3): involved in, IEA

Further genes annotated to more specific terms (5):
LOC107049673, GBA2, LOC107050229, UGCG, FA2H

GO term: glucosylceramide metabolic process
The chemical reactions and pathways involving glucosylceramides, any compound formed by the replacement of the glycosidic hydroxyl group of a cyclic form of glucose by a ceramide group. They are neutral glycolipids containing equimolar amounts of fatty acid, glucose, and sphingosine or a sphingosine derivative.
Identifier: GO:0006678
Synonyms: glucosylceramide metabolism
Parent terms: is a glycosylceramide metabolic process
Child terms with annotated genes: glucosylceramide biosynthetic process (2); glucosylceramide catabolic process (3)
